GO term: protein targeting to lysosome
Species: Canis lupus familiaris
Database: Gene Ontology annotations
Description: The process of directing proteins towards the lysosome using signals contained within the protein.
Identifier: GO:0006622
Synonyms: protein-lysosome targeting
Parent terms: is a protein targeting to vacuole; is a lysosomal transport; is a protein localization to lysosome
Child terms with annotated genes: N-glycan processing to lysosome (1); protein targeting to lysosome involved in chaperone-mediated autophagy (2)
Aspect: biological process
Evidence codes: IBA biological aspect of ancestor; IEA electronic annotation

Genes annotated directly (3):
- SCARB2 (scavenger receptor class B member 2): involved in, IBA; IEA
- SORL1 (sortilin related receptor 1): involved in, IBA; IEA
- ZFYVE16 (zinc finger FYVE-type containing 16): involved in, IBA; IEA

Genes annotated directly: involved in, IEA (10):
- VPS53 (VPS53 subunit of GARP complex)
- NEDD4 (NEDD4 E3 ubiquitin protein ligase)
- GGA3 (golgi associated, gamma adaptin ear containing, ARF binding protein 3)
- VPS54 (VPS54 subunit of GARP complex)
- SNX16 (sorting nexin 16)
- VPS4A (vacuolar protein sorting 4 homolog A)
- HGS (hepatocyte growth factor-regulated tyrosine kinase substrate)
- PXK (PX domain containing serine/threonine kinase like)
- AP4M1 (adaptor related protein complex 4 subunit mu 1)
- M6PR (mannose-6-phosphate receptor, cation dependent)

Further genes annotated to more specific terms (3):
GNPTAB CLU LAMP2
